Organism: Arabidopsis thaliana
Source: Gene Ontology annotations
Aspect: biological process
Evidence codes: IBA biological aspect of ancestor; IDA direct assay; IMP mutant phenotype

Genes annotated directly (2):
- NUDX19 (nudix hydrolase homolog 19): involved in, IBA
- AT1G47370 (Toll-Interleukin-Resistance (TIR) domain family protein): involved in, IDA PMID:31439793; IMP PMID:35597242

GO term: NAD+ catabolic process
The chemical reactions and pathways resulting in the breakdown of nicotinamide adenine dinucleotide (NAD+), a coenzyme that interconverts with its reduced form, NADH, in many redox and catabolic reactions.
Identifier: GO:0019677
Synonyms: NAD (oxidized) catabolic process; NAD (oxidized) catabolism; NAD (reduced) catabolic process; NAD (reduced) catabolism; NAD breakdown; NAD catabolic process
Parent terms: is a purine nucleotide catabolic process; is a pyridine nucleotide catabolic process; is a NAD+ metabolic process
